Gene set: E-Selectin
Species: Homo sapiens
Database: Harmonizome dataset dbGAP Gene-Trait Associations
Description: disease cluster belonging to disease group metabolic (Genetic Association Database)
Set type: trait
Association: gene-trait associations curated from genetic association studies
Measurement: genetic association by data aggregation from genome-wide association and other genetic association studies

Genes (24):
- ABO (ABO, alpha 1-3-N-acetylgalactosaminyltransferase and alpha 1-3-galactosyltransferase)
- CACFD1 (calcium channel flower domain containing 1)
- ADAMTS13 (ADAM metallopeptidase with thrombospondin type 1 motif 13)
- STKLD1 (serine/threonine kinase like domain containing 1)
- OBP2B (odorant binding protein 2B)
- SLC2A6 (solute carrier family 2 member 6)
- ITPR1 (inositol 1,4,5-trisphosphate receptor type 1)
- ARHGAP24 (Rho GTPase activating protein 24)
- RRP9 (ribosomal RNA processing 9, U3 small nucleolar RNA binding protein)
- PARP3 (poly(ADP-ribose) polymerase family member 3)
- VIT (vitrin)
- CYFIP1 (cytoplasmic FMR1 interacting protein 1)
- FNBP1L (formin binding protein 1 like)
- CNGB1 (cyclic nucleotide gated channel subunit beta 1)
- MRPS27 (mitochondrial ribosomal protein S27)
- MBNL2 (muscleblind like splicing regulator 2)
- ADAMTSL2 (ADAMTS like 2)
- ALOX5 (arachidonate 5-lipoxygenase)
- CELF2 (CUGBP Elav-like family member 2)
- TNRC6B (trinucleotide repeat containing adaptor 6B)
- GIT2 (GIT ArfGAP 2)
- PARD3B (par-3 family cell polarity regulator beta)
- C12orf76 (chromosome 12 open reading frame 76)
- PKD1L2 (polycystin 1 like 2 (gene/pseudogene))
